ZFAT (zinc finger and AT-hook domain containing)
Homo sapiens, ChEA3 tissue library, innate immunity

Content: genes co-expressed with the factor in samples of this tissue

Co-expressed genes (300):
SMIM5, ERLN, SLA2, NLRP7, KCNA5, CLEC4C, ABHD15, LILRA4, AC008984.6, CLIC3, TMIGD2, IGHD2-15, KLHL33, GZMB, KCNG2, ITM2C, TTC39A, LDC1P, SMPD3, RPS6KA4, PHEX, PTCRA, OR3A3, HRNR, RP11-356M20.1,
FHIP1A, MYCL, RP11-100G15.10, UGCG, MZB1, CCDC186, TRBV1, SIDT1, GRAMD1B, LIME1, SPIB, IGHD3-16, PLAC8, SLC12A3, ERN1, CARD11, AZIN2, KCNK16, SLC25A47P1, TCF4, TXNDC5, GLRX5, ARL5C, PACSIN1, PLD4,
ZP1, PAFAH2, CCR2, SCT, RP5-1092L12.2, EPHA2, AC005041.11, IGHD3-10, SCAMP5, CTD-2547E10.6, IGHJ2P, MLECP1, NOTCH4, BNIP3P41, NR5A1, CUX2, IGHD2-8, GAPT, CD2AP, INPP4A, PLXNA4, RGS7, KRT8P5, OFD1, AMN,
MMP23B, IRF8, LRRC26, JCHAIN, FAM201B, CIB2, MRPL51P2, FCHSD2, IL18R1, LAMP5, MMP23A, IGHJ1P, NIBAN3, IRF7, VIPR2, P2RY14, ASIP, MPEG1, CARMIL2, RASD1, GUCY2D, RUNX2, PFKFB2, SERPINF1, DRD4,
ZNF852, PPM1J, ETS1, MMRN1, HMHB1, ZDHHC17, IGHD3-22, MAP2K6, HERPUD1, KCNK17, PLVAP, DERL3, PLCXD2, RHEX, KCNK1, SNX29P1, CCDC50, NEK8, MTMR1, SLC9C2, ATP7B, PRKCB, CCDC183, KCTD19, DCK,
CRYM, NPM1P25, NGLY1, COL26A1, SLC15A4, TRAF4, IDH3A, DSN1, IGHD3-3, UBE2J1, WNT10A, RP11-203M5.6, AC018634.9, RP11-368J21.4, USP24, COBLL1, RAP1GAP2, SPCS1, SEPTIN1, POLB, ITCH, FUT7, ZNF354B, ZFHX3, NEFLP1,
MYOM1, TDRD1, AC007253.1, RABGAP1L, IGHD3-9, MBL3P, GUCY1A1, CLCN5, ARHGAP27, SAMD13, TLR9, PIK3CD, NHLRC4, SHD, KLRF2, RP11-146E23.2, LRRC36, CDHR5, SMC6, BSPRY, KCTD5, MDN1, TEP1, GPR39, HIGD1A,
LIMD1, ATOSA, BLNK, SH2D7, RPS24P17, GP5, TARBP1, KIRREL3, TATDN3, MRPS31P5, IGHD2-2, ST6GALNAC4, RP11-703I16.2, IL3RA, TRDV3, TSPAN1, ANKRD53, H4C6, BTLA, SCARA5, BCL11A, SELL, L3MBTL3, RP11-248C1.3, RPS27,
ZNF75A, CSN1S1, RPS3A, C2CD4D, EPS8L2, H1-3, MROH9, DHTKD1, RECQL5, EPHB1, RP11-330H6.5, ZBTB33, BCL7A, CA8, CTD-2547E10.3, REPIN1, RP4-799P18.5, CYB561A3, PRSS48, MRPS31P4, TNFRSF21, CPLX1, BTAF1, SEL1L3, OVOS2P,
TP53TG5, SIT1, H3C11, FMO2, CEP128, LRCOL1, CTD-2117L12.3, CDYL, ZNF385C, CUEDC1, RP11-17E4.1, ZDHHC4, SPNS3, KRT71, SLC23A1, HEATR5B, P2RX2, AMIGO3, IGHJ1, SUSD1, HHAT, ADGRG5, SNX18, LTB, FAABTP,
COL24A1, KCNK10, ARK2N, CDC14A, CBFA2T3, SPCS3, WDR49, ARRDC5, FAM43A, RPS23, SELENOS, GMPPB, KHK, ZNF589, TP53I13, SFT2D2, STK11IP, STUM, CCDC69, GPATCH11, TLR7, NIN, H2AC16, RRBP1, H1-2,
SERPINF2, SF3A3P2, GRIN1, STRBP, PPP1R14B, N4BP2, MAPKAPK2, KRT5, H1-4, SDR42E1P5, NRSN1, RP1-302G2.5, RP11-558F24.2, SCML2, SUZ12P1, HSPE1P18, PLEKHG6, RP11-456A14.1, RIMS3, SLC7A6, C12orf75, GNG7, CFAP119, ATP13A2, TRAV22
